negative regulation of death-inducing signaling complex assembly
Gallus gallus, Gene Ontology annotations

Any process that stops, prevents or reduces the frequency, rate or extent of death-inducing signaling complex assembly.

Identifier: GO:1903073
Synonyms: down regulation of DD-mediated complex assembly; down regulation of death domain-mediated complex assembly; down regulation of death domain-mediated complex assembly involved in extrinsic apoptotic pathway; down regulation of death-inducing signaling complex assembly; down regulation of death-inducing signaling complex formation; down regulation of death-inducing signalling complex assembly
Parent terms: is a negative regulation of protein-containing complex assembly; is a regulation of death-inducing signaling complex assembly; is a negative regulation of extrinsic apoptotic signaling pathway
Regulates: negatively regulates death-inducing signaling complex assembly
Aspect: biological process
Evidence codes: IEA electronic annotation

Genes annotated directly (1):
- PARK7 (Parkinsonism associated deglycase): involved in, IEA
